GO term: anterograde axonal transport of mitochondrion
Species: Canis lupus familiaris
Database: Gene Ontology annotations
Description: The directed movement of mitochondria along microtubules in axons away from the cell body and towards the presynapse.
Identifier: GO:0098957
Synonyms: anterograde axon transport of mitochondria
Parent terms: is a anterograde axonal transport; is a axonal transport of mitochondrion
Aspect: biological process
Evidence codes: IBA biological aspect of ancestor; IEA electronic annotation

Genes annotated directly (4):
- HAP1 (huntingtin associated protein 1): involved in, IEA
- KIF5B (kinesin family member 5B): involved in, IBA
- TRAK1 (trafficking kinesin protein 1): involved in, IEA
- TRAK2 (trafficking kinesin protein 2): involved in, IEA
